interleukin-18 receptor activity
Sus scrofa, Gene Ontology annotations

Combining with interleukin-18 and transmitting the signal from one side of the membrane to the other to initiate a change in cell activity.

Identifier: GO:0042008
Synonyms: IL-18 receptor activity; IL-18R
Parent terms: is a cytokine receptor activity
Aspect: molecular function
Evidence codes: IBA biological aspect of ancestor; IEA electronic annotation

Genes annotated directly (2):
- IL18R1 (interleukin 18 receptor 1): enables, IBA; IEA
- IL18RAP (interleukin 18 receptor accessory protein): enables, IBA; IEA
